Congenital knee dislocation
Homo sapiens, Human Phenotype Ontology gene annotations

Identifier: HP:0005191
Synonyms: Dislocated knee since birth
Parent terms: is a Knee dislocation

Genes with this phenotype in their diseases (3):
- COL1A1 (collagen type I alpha 1 chain): Ehlers-Danlos syndrome, arthrochalasia type (OMIM:130060, 1/1)
- DONSON (DNA replication fork stabilization factor DONSON): Meier-Gorlin syndrome 10 (OMIM:621528, 1/1)
- SYNE1 (spectrin repeat containing nuclear envelope protein 1): Autosomal recessive myogenic arthrogryposis multiplex congenita (ORPHA:319332, occasional)
